Organism: Homo sapiens
Source: Harmonizome dataset CTD Gene-Disease Associations
Set type: disease
Association: gene-disease associations by manual literature curation
Measurement: association by literature curation

Genes (62):
- SLC26A2 (solute carrier family 26 member 2)
- BAX (BCL2 associated X, apoptosis regulator)
- TNF (tumor necrosis factor)
- AKT1 (AKT serine/threonine kinase 1)
- RELA (RELA proto-oncogene, NF-kB subunit)
- CASP3 (caspase 3)
- IL6 (interleukin 6)
- ATP1A1 (ATPase Na+/K+ transporting subunit alpha 1)
- S100A4 (S100 calcium binding protein A4)
- JUN (Jun proto-oncogene, AP-1 transcription factor subunit)
- DDIT3 (DNA damage inducible transcript 3)
- CASP12 (caspase 12 (gene/pseudogene))
- PDGFRB (platelet derived growth factor receptor beta)
- GSR (glutathione-disulfide reductase)
- BCL2 (BCL2 apoptosis regulator)
- PTGS2 (prostaglandin-endoperoxide synthase 2)
- CDKN1A (cyclin dependent kinase inhibitor 1A)
- BCL2L1 (BCL2 like 1)
- TP53 (tumor protein p53)
- LCN2 (lipocalin 2)
- BIRC5 (baculoviral IAP repeat containing 5)
- ATF4 (activating transcription factor 4)
- ATM (ATM serine/threonine kinase)
- CASP8 (caspase 8)
- TGFB1 (transforming growth factor beta 1)
- FYN (FYN proto-oncogene, Src family tyrosine kinase)
- VEGFA (vascular endothelial growth factor A)
- H2AX (H2A.X variant histone)
- SOD2 (superoxide dismutase 2)
- SLC11A2 (solute carrier family 11 member 2)
- XDH (xanthine dehydrogenase)
- B2M (beta-2-microglobulin)
- TNFSF10 (TNF superfamily member 10)
- HSPA1A (heat shock protein family A (Hsp70) member 1A)
- MAPK8 (mitogen-activated protein kinase 8)
- FOS (Fos proto-oncogene, AP-1 transcription factor subunit)
- TANK (TRAF family member associated NFKB activator)
- CCL2 (C-C motif chemokine ligand 2)
- CSF2 (colony stimulating factor 2)
- MAPK14 (mitogen-activated protein kinase 14)
- SOD1 (superoxide dismutase 1)
- TGFBR2 (transforming growth factor beta receptor 2)
- GSTP1 (glutathione S-transferase pi 1)
- APAF1 (apoptotic peptidase activating factor 1)
- RAC1 (Rac family small GTPase 1)
- TGM2 (transglutaminase 2)
- BIRC2 (baculoviral IAP repeat containing 2)
- RBPMS (RNA binding protein, mRNA processing factor)
- SRXN1 (sulfiredoxin 1)
- BAK1 (BCL2 antagonist/killer 1)
- HSP90B1 (heat shock protein 90 beta family member 1)
- CAT (catalase)
- GADD45A (growth arrest and DNA damage inducible alpha)
- PSMA1 (proteasome 20S subunit alpha 1)
- CTSB (cathepsin B)
- CALB1 (calbindin 1)
- PMEL (premelanosome protein)
- RB1 (RB transcriptional corepressor 1)
- ZFP36L1 (ZFP36 like 1 zinc finger CCCH-type)
- CYCS (cytochrome c, somatic)
- AIFM1 (apoptosis inducing factor mitochondria associated 1)
- PRKCD (protein kinase C delta)

Gene list: Ear Diseases
Link: http://ctdbase.org/detail.go?type=disease&acc=MESH:D004427
